centronuclear myopathy 6 with fiber-type disproportion
Caenorhabditis elegans, Alliance of Genome Resources disease annotations

An autosomal recessive centronuclear myopathy that is characterized by onset in infancy or early childhood of slowly progressive centronuclear myopathy that has material basis in homozygous or compound heterozygous mutation in the ZAK gene on 2q31.1.

Identifier: DOID:0111221
Synonyms: CNM6
Parent terms: is a autosomal recessive centronuclear myopathy
Evidence codes: IEA electronic annotation

Associated genes (1):
- zak-1 (Mitogen-activated protein kinase kinase kinase zak-1): implicated via orthology, IEA based on MAP3K20 (Hsa)
